Gene list: regulation of transcription by RNA polymerase III
Species: Homo sapiens
Database: Harmonizome dataset GO Biological Process Annotations 2023
Description: Any process that modulates the frequency, rate or extent of transcription from an RNA ploymerase III promoter. (Gene Ontology, GO_0006359)
Link: http://amigo.geneontology.org/amigo/term/GO_0006359
Set type: biological process
Association: gene-biological process associations from curated gene annotations
Measurement: association by literature curation

Genes (27):
AKR1B1, BAZ1B, CHD8, DDX21, DEK, DHX36, ELL, ERCC6, ICE1, ICE2, MAF1, MTOR, MYBBP1A, NAB2, POLR3C, POLR3F, POLR3G, PRDX5, RPTOR, SF3B1, SMARCA5, TENM1, ZC3H8, ZFP36L2, ZNF143,
ZNF345, ZNF76
